Gene set: hsa-miR-532-3p
Species: Homo sapiens
Database: Harmonizome dataset MiRTarBase microRNA Targets
Link: http://mirtarbase.mbc.nctu.edu.tw/php/detail.php?mirtid=MIRT037913
Set type: microRNA
Association: target gene-microRNA associations from low-throughput or high-throughput microRNA targeting studies
Measurement: association by data aggregation

Genes (20):
ABCF2, AFF4, AP2B1, APP, COLGALT1, CRY2, CTNNB1, EIF3I, ENTREP3, ILF3, KLHL15, MED14, MED18, METTL18, PPP3R1, PPP3R2, PRPF8, RAB5IF, SBK1, SCMH1
